LUNG FUNCTION (LOW FEV1 VS HIGH FEV1)
Homo sapiens, Enrichr library GWAS Catalog 2025

Set type: genes mapped to variants associated with a trait
Resource: https://www.ebi.ac.uk/gwas

Genes (20):
- BMP2 (bone morphogenetic protein 2)
- CCDC91 (coiled-coil domain containing 91)
- CDC123 (cell division cycle 123)
- CXCR4 (C-X-C motif chemokine receptor 4)
- DARS1 (aspartyl-tRNA synthetase 1)
- FERMT1 (FERM domain containing kindlin 1)
- GYPA (glycophorin A (MNS blood group))
- HLA-DQB1 (major histocompatibility complex, class II, DQ beta 1)
- HTR4 (5-hydroxytryptamine receptor 4)
- KANSL1 (KAT8 regulatory NSL complex subunit 1)
- LRMDA (leucine rich melanocyte differentiation associated)
- MICAL3 (microtubule associated monooxygenase, calponin and LIM domain containing 3)
- NPNT (nephronectin)
- SLC44A4 (solute carrier family 44 member 4)
- SLMAP (sarcolemma associated protein)
- SPAG17 (sperm associated antigen 17)
- TBX15 (T-box transcription factor 15)
- TET2 (tet methylcytosine dioxygenase 2)
- TNS1 (tensin 1)
- ZNF184 (zinc finger protein 184)
